# MP_ABNORMAL_BERGMANN_GLIAL_CELL_MORPHOLOGY

Organism: Mus musculus
Source: MSigDB 2026.2.Mm, Mammalian Phenotype Ontology

any structural anomaly of one or more astrocyte-type glia cells associated with Purkinje cells in the cerebellum

Members (7):
Atxn7, Adgrg1, Eif2b5, Dner, Marveld1, Ass1, Lyst

Exact source: MP:0010387
